Organism: Schizosaccharomyces pombe
Source: PomBase single-locus phenotype annotations

Genes whose perturbation gives this phenotype (342):
- icl1: icl1delta (deletion, cell growth assay) PMID:37787768
- asl1: asl1delta (deletion, cell growth assay) PMID:37787768
- dad1: dad1delta (deletion, cell growth assay) PMID:37787768
- pvg5: pvg5delta (deletion, cell growth assay) PMID:37787768
- ssn6: ssn6delta (deletion, cell growth assay) PMID:37787768
- rpl3702: rpl3702delta (deletion, cell growth assay) PMID:37787768
- vps45: vps45delta (deletion, cell growth assay) PMID:37787768
- atp4: atp4delta (deletion, cell growth assay) PMID:37787768
- hip4: hip4delta (deletion, cell growth assay) PMID:37787768
- yox1: yox1delta (deletion, cell growth assay) PMID:37787768
- ham1: ham1delta (deletion, cell growth assay) PMID:37787768
- hta1: hta1delta (deletion, cell growth assay) PMID:37787768
- ypt7: ypt7delta (deletion, cell growth assay) PMID:37787768
- rqt2: rqt2delta (deletion, cell growth assay) PMID:37787768
- SPOM_SPCC1259.16: SPCC1259.16delta (deletion, cell growth assay) PMID:37787768
- SPOM_SPBC1703.13C: mir1delta (deletion, cell growth assay) PMID:37787768
- mrh5: mrh5delta (deletion, cell growth assay) PMID:37787768
- stc1: stc1delta (deletion, cell growth assay) PMID:37787768
- upf2: upf2delta (deletion, cell growth assay) PMID:37787768
- leo1: leo1delta (deletion, cell growth assay) PMID:37787768
- rdp1: rdp1delta (deletion, cell growth assay) PMID:37787768
- hsp3104: hsp3104delta (deletion, cell growth assay) PMID:37787768
- SPOM_SPAP8A3.07C: aro3delta (deletion, cell growth assay) PMID:37787768
- cap1: cap1delta (deletion, cell growth assay) PMID:37787768
- new20: new20delta (deletion, cell growth assay) PMID:37787768
- svf1: svf1delta (deletion, cell growth assay) PMID:37787768
- ngg1 (SAGA complex subunit Ngg1/Ada3): ngg1delta (deletion, cell growth assay) PMID:37787768
- gpd1: gpd1delta (deletion, cell growth assay) PMID:37787768
- ipk1: ipk1delta (deletion, cell growth assay) PMID:37787768
- rrf1: rrf1delta (deletion, cell growth assay) PMID:34984977
- hpz2: hpz2delta (deletion, cell growth assay) PMID:37787768
- alg3: alg3delta (deletion, cell growth assay) PMID:37787768
- spt2: spt2delta (deletion, cell growth assay) PMID:37787768
- btf3: btf3delta (deletion, cell growth assay) PMID:37787768
- rps1402: rps1402delta (deletion, cell growth assay) PMID:37787768
- pld1: pld1delta (deletion, cell growth assay) PMID:37787768
- kri1: kri1delta (deletion, cell growth assay) PMID:37787768
- dad3: dad3delta (deletion, cell growth assay) PMID:37787768
- pus7: pus7delta (deletion, cell growth assay) PMID:37787768
- ade4: ade4delta (deletion, cell growth assay) PMID:37787768
- SPOM_SPBC16H5.12C: SPBC16H5.12cdelta (deletion, cell growth assay) PMID:37787768
- cph1: cph1delta (deletion, cell growth assay) PMID:37787768
- pfd4: pfd4delta (deletion, cell growth assay) PMID:37787768
- adh1: adh1delta (deletion, cell viability assay) PMID:34984977
- ckb2: ckb2delta (deletion, cell growth assay) PMID:37787768
- rpl2401: rpl2401delta (deletion, cell growth assay) PMID:37787768
- rpl4301 (60S ribosomal protein eL43): rpl4301delta (deletion, cell growth assay) PMID:37787768
- cmc2: cmc1delta (deletion, cell growth assay) PMID:37787768
- wis1: wis1delta (deletion, cell viability assay) PMID:34984977
- smp4: smp4delta (deletion, cell growth assay) PMID:37787768
- nab2: nab2delta (deletion, cell growth assay) PMID:37787768
- eta2 (RNA polymerase I termination factor, Myb family Eta2): eta2delta1759-2859 (partial_nucleotide_deletion, cell viability assay) PMID:34984977
- atp2: atp2delta (deletion, cell growth assay) PMID:37787768
- rps1001: rps1001delta (deletion, cell growth assay) PMID:37787768
- duo1: duo1delta (deletion, cell growth assay) PMID:37787768
- SPOM_SPCC594.02C: SPCC594.02cdelta (deletion, cell growth assay) PMID:37787768
- tsc2: tsc2delta (deletion, cell growth assay) PMID:37787768
- arv1: arv1delta (deletion, cell growth assay) PMID:37787768
- ndi1: ndi1delta (deletion, cell growth assay) PMID:37787768
- red1 (protein Red1): red1delta (deletion, cell growth assay) PMID:37787768
- rpb9 (DNA-directed RNA polymerase II core subunit Rpb9): rpb9delta (deletion, cell growth assay) PMID:37787768
- mas5: mas5delta (deletion, cell growth assay) PMID:37787768
- spn1: spn1delta (deletion, cell growth assay) PMID:37787768
- ssu72 (RNA polymerase II CTD phosphatase Ssu72): ssu72delta (deletion, cell growth assay) PMID:37787768
- cti1: cti1delta (deletion, cell growth assay) PMID:37787768
- SPOM_SPBC1198.03C: SPBC1198.03cdelta (deletion, cell growth assay) PMID:37787768
- mrs3: mrs3delta (deletion, cell growth assay) PMID:37787768
- mtg1: mtg1delta (deletion, cell growth assay) PMID:34984977
- cgs2: cgs2delta (deletion, cell growth assay) PMID:37787768
- ker1: ker1delta (deletion, cell growth assay) PMID:37787768
- pcf1: pcf1delta (deletion, cell growth assay) PMID:37787768
- rcm1: rcm1delta (deletion, cell growth assay) PMID:37787768
- cxr1: cxr1delta (deletion, cell growth assay) PMID:37787768
- cbs2: cbs2delta (deletion, cell growth assay) PMID:37787768
- hrr1: hrr1delta (deletion, cell growth assay) PMID:37787768
- tea2: tea2delta (deletion, cell growth assay) PMID:37787768
- ogm4: ogm4delta (deletion, cell growth assay) PMID:37787768
- erm1: erm1delta (deletion, cell viability assay) PMID:34984977
- sti1: sti1delta (deletion, cell growth assay) PMID:37787768
- sde2: sde2delta (deletion, cell growth assay) PMID:37787768
- gpa2: gpa2delta (deletion, cell growth assay) PMID:37787768
- puf5 (pumilio family RNA-binding protein Puf5): puf5delta (deletion, cell growth assay) PMID:37787768
- par1: par1delta (deletion, cell viability assay) PMID:34984977
- plb3: plb3delta (deletion, cell growth assay) PMID:37787768
- pro1: pro1delta (deletion, cell growth assay) PMID:37787768
- ept1 (CDP-alcohol phosphatidyltransferase class-I family protein): ept1delta (deletion, cell growth assay) PMID:37787768
- moc3: moc3delta (deletion, cell growth assay) PMID:37787768
- pab2: pab2delta (deletion, cell growth assay) PMID:37787768
- spf1: spf1delta (deletion, cell growth assay) PMID:37787768
- tac1: tac1delta (deletion, cell growth assay) PMID:37787768
- SPOM_SPAC18B11.11: SPAC18B11.11delta (deletion, cell growth assay) PMID:37787768
- SPOM_SPNCRNA.189: SPNCRNA.189delta (deletion, cell viability assay) PMID:34984977
- tor1: tor1delta (deletion, cell viability assay) PMID:34984977
- alg9: alg9delta (deletion, cell growth assay) PMID:37787768
- acb1: acb1delta (deletion, cell growth assay) PMID:37787768
- cbp1: cbp1delta (deletion, cell growth assay) PMID:37787768
- php5: php5delta (deletion, cell viability assay) PMID:34984977
- tip1: tip1delta (deletion, cell growth assay) PMID:37787768
- ddb1: ddb1delta (deletion, cell growth assay) PMID:37787768
- rps002 (40S ribosomal protein S0B): rps002delta (deletion, cell growth assay) PMID:37787768
- meu22: meu22delta (deletion, cell growth assay) PMID:37787768
- leu1: leu1delta (deletion, cell growth assay) PMID:37787768
- sec67: sec67delta (deletion, cell growth assay) PMID:37787768
- sib3: sib3delta (deletion, cell growth assay) PMID:37787768
- ccq1: ccq1delta (deletion, cell growth assay) PMID:37787768
- pka1: pka1delta (deletion, cell viability assay) PMID:34984977; pka1delta (deletion, cell growth assay) PMID:37787768
- etr1: etr1delta (deletion, cell growth assay) PMID:37787768
- eng1: eng1delta (deletion, cell growth assay) PMID:37787768
- SPOM_SPCC18.17C: hsm3delta (deletion, cell growth assay) PMID:37787768
- msc1: msc1delta (deletion, cell growth assay) PMID:37787768
- rpp201: rpp201delta (deletion, cell growth assay) PMID:37787768
- rpl3202 (60S ribosomal protein eL32): rpl3202delta (deletion, cell viability assay) PMID:34984977
- sec28: sec28delta (deletion, cell growth assay) PMID:37787768
- slm9: slm9delta (deletion, cell growth assay) PMID:37787768
- eif21: eif21delta (deletion, cell growth assay) PMID:37787768
- tam6 (protein tam6): dmo2delta (deletion, cell growth assay) PMID:37787768
- atg24: atg24delta (deletion, cell growth assay) PMID:37787768
- elp3: elp3delta (deletion, cell viability assay) PMID:34984977
- sdg1: sdg1delta (deletion, cell growth assay) PMID:37787768
- lam2: lam2delta (deletion, cell growth assay) PMID:37787768
- amk2: amk2delta (deletion, cell growth assay) PMID:37787768
- rpp203: rpp203delta (deletion, cell growth assay) PMID:37787768
- tfs1: tfs1delta (deletion, cell growth assay) PMID:37787768
- art1: art1delta (deletion, cell growth assay) PMID:37787768
- vps11: vps11delta (deletion, cell growth assay) PMID:37787768
- SPOM_SPAC227.17C: rea1delta (deletion, cell viability assay) PMID:34984977
- ccs1: ccs1delta (deletion, cell growth assay) PMID:37787768
- tif308: tif308delta (deletion, cell viability assay) PMID:34984977
- elp1: elp1delta (deletion, cell viability assay) PMID:34984977
- dbr1: dbr1delta (deletion, cell growth assay) PMID:37787768
- ctf1: ctf1delta (deletion, cell growth assay) PMID:37787768
- sin1: sin1delta (deletion, cell growth assay) PMID:37787768
- pdb1: pdb1delta (deletion, cell growth assay) PMID:34984977
- pht1: pht1delta (deletion, cell growth assay) PMID:37787768
- rps801: rps801delta (deletion, cell growth assay) PMID:37787768
- ght5: ght5delta (deletion, cell growth assay) PMID:37787768
- gsf1: gsf1delta (deletion, cell growth assay) PMID:37787768
- dph4: dph4delta (deletion, cell growth assay) PMID:37787768
- nbs1 (Mre11 complex BRCT domain subunit Nbs1): nbs1delta (deletion, cell growth assay) PMID:37787768
- mrpl39: mrpl39delta (deletion, cell growth assay) PMID:34984977
- ubp16: ubp16delta (deletion, cell growth assay) PMID:37787768
- SPOM_SPCC794.15: SPCC794.15delta (deletion, cell growth assay) PMID:37787768
- rps602: rps602delta (deletion, cell growth assay) PMID:37787768
- lcf2: lcf2delta (deletion, cell growth assay) PMID:37787768
- mrc1 (claspin): mrc1delta (deletion, cell growth assay) PMID:34984977
- spc34: spc34delta (deletion, cell growth assay) PMID:37787768
- dbp7: dbp7delta (deletion, cell growth assay) PMID:37787768
- scs7: scs7delta (deletion, cell growth assay) PMID:37787768
- cox5: cox5delta (deletion, cell growth assay) PMID:37787768
- rps2201: rps2201delta (deletion, cell growth assay) PMID:37787768
- ago1: ago1delta (deletion, cell growth assay) PMID:37787768
- sds23: sds23delta (deletion, cell growth assay) PMID:37787768
- kgd1 (alpha-ketoglutarate dehydrogenase): kgd1delta (deletion, cell viability assay) PMID:34984977; kgd1delta (deletion, cell growth assay) PMID:37787768
- rpl702: rpl702delta (deletion, cell growth assay) PMID:37787768
- ubp15: ubp15delta (deletion, cell growth assay) PMID:37787768
- rnc1: rnc1delta (deletion, cell growth assay) PMID:37787768
- gpd2: gpd2delta (deletion, cell viability assay) PMID:34984977
- eaf7: eaf7delta (deletion, cell growth assay) PMID:37787768
- med13: med13delta (deletion, cell growth assay) PMID:37787768
- utp16: utp16delta (deletion, cell growth assay) PMID:37787768
- caf1: caf1delta (deletion, cell growth assay) PMID:37787768
- tas3: tas3delta (deletion, cell growth assay) PMID:37787768
- cyc1: cyc1delta (deletion, cell growth assay) PMID:37787768
- pnk1: pnk1delta (deletion, cell growth assay) PMID:37787768
- nur1: nur1delta (deletion, cell growth assay) PMID:37787768
- gpp74: gpp74delta (deletion, cell growth assay) PMID:37787768
- elp6: elp6delta (deletion, cell viability assay) PMID:34984977
- cdc73: cdc73delta (deletion, cell growth assay) PMID:37787768
- arp42: arp42delta (deletion, cell growth assay) PMID:37787768
- cox18: cox18delta (deletion, cell growth assay) PMID:37787768
- siw14: siw14delta (deletion, cell growth assay) PMID:37787768
- mrpl1: mrpl1delta (deletion, cell viability assay) PMID:34984977
- hmt2: hmt2delta (deletion, cell growth assay) PMID:37787768
- rps2601 (40S ribosomal protein eS26): rps2601delta (deletion, cell growth assay) PMID:37787768
- png2: png2delta (deletion, cell growth assay) PMID:37787768
- ash2: ash2delta (deletion, cell growth assay) PMID:37787768
- hip1: hip1delta (deletion, cell growth assay) PMID:37787768
- rps403: rps403delta (deletion, cell growth assay) PMID:37787768
- gem1 (ERMES complex GTPase subunit Gem1): gem1delta (deletion, cell growth assay) PMID:37787768
- cpc2: cpc2delta (deletion, cell growth assay) PMID:37787768
- git3: git3delta (deletion, cell viability assay) PMID:34984977; git3delta (deletion, cell growth assay) PMID:37787768
- rsv2: rsv2delta (deletion, cell growth assay) PMID:34984977
- rec14: rec14delta (deletion, cell growth assay) PMID:37787768
- sim3: sim3delta (deletion, cell growth assay) PMID:37787768
- mga2: mga2delta (deletion, cell growth assay) PMID:37787768
- dcd1: dcd1delta (deletion, cell growth assay) PMID:37787768
- gos1: gos1delta (deletion, cell growth assay) PMID:37787768
- rex4: rex4delta (deletion, cell growth assay) PMID:37787768
- pcc1: pcc1delta (deletion, cell growth assay) PMID:37787768
- ecm33: ecm33delta (deletion, cell growth assay) PMID:37787768
- pep7 (FYVE tethering component Pep7): pep7delta (deletion, cell growth assay) PMID:37787768
- SPOM_SPAC27E2.03C: ola1delta (deletion, cell viability assay) PMID:34984977; ola1delta (deletion, cell growth assay) PMID:37787768
- nup132: nup132delta (deletion, cell growth assay) PMID:37787768
- rpa12: rpa12delta (deletion, cell growth assay) PMID:37787768
- paf1 (RNA polymerase II-associated Paf1 complex protein): paf1delta (deletion, cell growth assay) PMID:37787768
- SPOM_SPAC3C7.04: SPAC3C7.04delta (deletion, cell growth assay) PMID:37787768
- rqh1: rqh1delta (deletion, cell growth assay) PMID:37787768
- rps2801: rps2801delta (deletion, cell growth assay) PMID:37787768
- sal3: sal3delta (deletion, cell growth assay) PMID:37787768
- rps2401: rps2401delta (deletion, cell growth assay) PMID:37787768
- alg6: alg6delta (deletion, cell growth assay) PMID:37787768
- mso1: mso1delta (deletion, cell growth assay) PMID:37787768
- brl2: brl2delta (deletion, cell growth assay) PMID:37787768
- spt6: spt6delta (deletion, cell growth assay) PMID:37787768
- ric1: ric1delta (deletion, cell growth assay) PMID:37787768
- ies6: ies6delta (deletion, cell growth assay) PMID:37787768
- ssr3: ssr3delta (deletion, cell growth assay) PMID:37787768
- dis2: dis2delta (deletion, cell growth assay) PMID:37787768
- emc1: emc1delta (deletion, cell growth assay) PMID:37787768
- hrp3: hrp3delta (deletion, cell growth assay) PMID:37787768
- ski2: ski2delta (deletion, cell growth assay) PMID:37787768
- cwf12: cwf12delta (deletion, cell growth assay) PMID:37787768
- ips1: ips1delta (deletion, cell growth assay) PMID:37787768
- tom7: tom7delta (deletion, cell growth assay) PMID:37787768
- tsr401 (20S rRNA accumulation protein 4): tsr401delta (deletion, cell growth assay) PMID:37787768
- sib1 (ferrichrome synthetase Sib1): sib1delta (deletion, cell growth assay) PMID:37787768
- SPOM_SPBC12D12.05C: SPBC12D12.05cdelta (deletion, cell growth assay) PMID:37787768
- rps1101: rps1101delta (deletion, cell growth assay) PMID:37787768
- mph1 (dual-specificity protein kinase Mph1): mph1delta (deletion, cell growth assay) PMID:37787768
- oga1: oga1delta (deletion, cell growth assay) PMID:37787768
- nse5: nse5delta (deletion, cell growth assay) PMID:37787768
- mus7: mus7delta (deletion, cell growth assay) PMID:37787768
- rad24: rad24delta (deletion, cell growth assay) PMID:37787768
- rps401: rps401delta (deletion, cell growth assay) PMID:37787768
- alp7: alp7delta (deletion, cell growth assay) PMID:37787768
- SPOM_SPBC16H5.08C: SPBC16H5.08cdelta (deletion, cell growth assay) PMID:37787768
- rgp1: rgp1delta (deletion, cell growth assay) PMID:37787768
- hap2: hap2delta (deletion, cell growth assay) PMID:37787768
- rho2: rho2delta (deletion, cell growth assay) PMID:37787768
- cyc3: cyc3delta (deletion, cell growth assay) PMID:37787768
- tsc1: tsc1delta (deletion, cell growth assay) PMID:37787768
- pef1: pef1delta (deletion, cell viability assay) PMID:34984977
- rtf2: rtf2delta (deletion, cell growth assay) PMID:37787768
- fkh2: fkh2delta (deletion, cell growth assay) PMID:37787768
- sce3: sce3delta (deletion, cell growth assay) PMID:34984977
- snx3 (sorting nexin Snx3): snx3delta (deletion, cell growth assay) PMID:37787768
- int6: int6delta (deletion, cell viability assay) PMID:34984977
- tpp1 (trehalose-6-phosphate phosphatase Tpp1): tpp1delta (deletion, cell growth assay) PMID:37787768
- dsc4: dsc4delta (deletion, cell growth assay) PMID:37787768
- SPOM_SPAC4H3.17: SPAC4H3.17delta (deletion, cell growth assay) PMID:37787768
- ada1: ada1delta (deletion, cell growth assay) PMID:37787768
- rpp103 (ribosomal protein P1): rpp103delta (deletion, cell growth assay) PMID:37787768
- tma23: tma23delta (deletion, cell growth assay) PMID:37787768
- dri1: dri1delta (deletion, cell growth assay) PMID:34984977
- pvg3: pvg3delta (deletion, cell growth assay) PMID:37787768
- ppr1: ppr1delta (deletion, cell growth assay) PMID:37787768
- rpl3703: rpl3703delta (deletion, cell growth assay) PMID:37787768
- alg12: alg12delta (deletion, cell growth assay) PMID:37787768
- ctr1 (protein ctr1): ctr1delta (deletion, cell growth assay) PMID:37787768
- sib2: sib2delta (deletion, cell growth assay) PMID:37787768
- atp3: atp3delta (deletion, cell growth assay) PMID:37787768
- hit1: hit1delta (deletion, cell growth assay) PMID:37787768
- hst2: hst2delta (deletion, cell growth assay) PMID:37787768
- rad57: rad57delta (deletion, cell growth assay) PMID:37787768
- dss1: dss1delta (deletion, cell growth assay) PMID:37787768
- mex67 (nucleoporin Mex67): mex67delta (deletion, cell growth assay) PMID:37787768
- SPOM_SPAC3F10.16C: SPAC3F10.16cdelta (deletion, cell growth assay) PMID:37787768
- SPOM_SPAC1071.09C: djc9delta (deletion, cell growth assay) PMID:37787768
- nup37: nup37delta (deletion, cell growth assay) PMID:37787768
- gbs1: gbs1delta (deletion, cell growth assay) PMID:37787768
- trm5: trm5delta (deletion, cell growth assay) PMID:37787768
- nop52: nop52delta (deletion, cell growth assay) PMID:37787768
- rps402: rps402delta (deletion, cell growth assay) PMID:37787768
- cuf1: cuf1delta (deletion, cell growth assay) PMID:37787768
- ssr4: ssr4delta (deletion, cell growth assay) PMID:37787768
- clr4: clr4delta (deletion, cell growth assay) PMID:37787768
- mms1: mms1delta (deletion, cell growth assay) PMID:37787768
- knh2: knh2delta (deletion, cell growth assay) PMID:37787768
- vps28: vps28delta (deletion, cell growth assay) PMID:37787768
- mdm31: mdm31delta (deletion, cell growth assay) PMID:37787768
- sgf11: sgf11delta (deletion, cell growth assay) PMID:37787768
- sen1: sen1delta (deletion, cell growth assay) PMID:37787768
- mtl16: mtl16delta (deletion, cell growth assay) PMID:37787768
- cid12: cid12delta (deletion, cell growth assay) PMID:37787768
- ear1: ear1delta (deletion, cell growth assay) PMID:37787768
- ryh1: ryh1delta (deletion, cell growth assay) PMID:37787768
- tlc4: tlc4delta (deletion, cell growth assay) PMID:34984977
- rpl1602: rpl1602delta (deletion, cell growth assay) PMID:37787768
- ski3: ski3delta (deletion, cell growth assay) PMID:37787768
- fsh2: fsh2delta (deletion, cell growth assay) PMID:34984977
- git1: git1delta (deletion, cell growth assay) PMID:37787768
- gsf2: gsf2delta (deletion, cell growth assay) PMID:37787768
- ppr8: ppr8delta (deletion, cell growth assay) PMID:37787768
- fep1: fep1delta (deletion, cell growth assay) PMID:37787768
- spf31: spf31delta (deletion, cell growth assay) PMID:37787768
- pac2: pac2delta (deletion, cell growth assay) PMID:37787768
- dbl2: dbl2delta (deletion, cell viability assay) PMID:34984977; dbl2delta (deletion, cell growth assay) PMID:37787768
- swc5: swc5delta (deletion, cell growth assay) PMID:37787768
- SPOM_SPAC1805.14: SPAC1805.14delta (deletion, cell growth assay) PMID:37787768
- bot1: bot1delta (deletion, cell viability assay) PMID:34984977
- tif310: tif310delta (deletion, cell viability assay) PMID:34984977
- pmc1: pmc1delta (deletion, cell growth assay) PMID:37787768
- SPOM_SPBC1604.03C: SPBC1604.03cdelta (deletion, cell growth assay) PMID:37787768
- mgr2: mgr2delta (deletion, cell growth assay) PMID:37787768
- ssp2: ssp2delta (deletion, cell growth assay) PMID:37787768
- shd1: shd1delta (deletion, cell growth assay) PMID:34984977
- saf1 (splicing-associated factor Saf1): saf1delta (deletion, cell growth assay) PMID:37787768
- mmp2: mmp2delta (deletion, cell growth assay) PMID:37787768
- rpp101: rpp101delta (deletion, cell growth assay) PMID:37787768
- rpl1101: rpl1101delta (deletion, cell growth assay) PMID:37787768
- srm1: srm1delta (deletion, cell growth assay) PMID:37787768
- snf5 (SWI/SNF complex subunit Snf5): snf5delta (deletion, cell growth assay) PMID:37787768
- win1: win1delta (deletion, cell growth assay) PMID:37787768
- SPOM_SPBC17A3.05C: SPBC17A3.05cdelta (deletion, cell growth assay) PMID:37787768
- atf1: atf1delta (deletion, cell growth assay) PMID:37787768
- myo52: myo52delta (deletion, cell growth assay) PMID:37787768
- rhp23: rhp23delta (deletion, cell growth assay) PMID:37787768
- for3: for3delta (deletion, cell growth assay) PMID:37787768
- ade9: ade9delta (deletion, cell growth assay) PMID:37787768
- rps902: rps902delta (deletion, cell growth assay) PMID:37787768
- mss1: mss1delta (deletion, cell growth assay) PMID:37787768
- rps001: rps001delta (deletion, cell growth assay) PMID:37787768
- fhl1: fhl1delta (deletion, cell growth assay) PMID:37787768
- rps1201: rps1201delta (deletion, cell growth assay) PMID:37787768
- ltv1: ltv1delta (deletion, cell growth assay) PMID:37787768
- gcs1: gcs1delta (deletion, cell growth assay) PMID:37787768
- moe1: moe1delta (deletion, cell viability assay) PMID:34984977
- alp31: alp31delta (deletion, cell growth assay) PMID:37787768
- elg1 (DNA replication factor C complex subunit Elg1): elg1delta (deletion, cell growth assay) PMID:37787768
- rpl2702: rpl2702delta (deletion, cell growth assay) PMID:37787768
- swd22: swd22delta (deletion, cell growth assay) PMID:37787768
- dbp3: dbp3delta (deletion, cell growth assay) PMID:37787768
- hsp3101: hsp3101delta (deletion, cell growth assay) PMID:37787768
- mef2: gfm2delta (deletion, cell growth assay) PMID:34984977; gfm2delta (deletion, cell growth assay) PMID:37787768
- rps1502: rps1502delta (deletion, cell viability assay) PMID:34984977; rps1502delta (deletion, cell growth assay) PMID:37787768
- rps502: rps502delta (deletion, cell growth assay) PMID:37787768
- atp7: atp7delta (deletion, cell growth assay) PMID:37787768
- pxl1: pxl1delta (deletion, cell growth assay) PMID:37787768
- tma20: tma20delta (deletion, cell growth assay) PMID:37787768
- hst4: hst4delta (deletion, cell growth assay) PMID:37787768
- rps3001: rps3001delta (deletion, cell growth assay) PMID:37787768
- SPOM_SPCC63.06: wdr89delta (deletion, cell growth assay) PMID:37787768
- cti6: cti6delta (deletion, cell growth assay) PMID:37787768
- arg5 (arginine specific carbamoyl-phosphate synthase subunit Arg5): arg5delta (deletion, cell growth assay) PMID:37787768
- csx1: csx1delta (deletion, cell growth assay) PMID:37787768
- sec6102: ssh1delta (deletion, cell growth assay) PMID:37787768
- SPOM_SPAC1039.08: soa1delta (deletion, cell growth assay) PMID:37787768
- rsc1: rsc1delta (deletion, cell growth assay) PMID:37787768
- pdc2: pdc2delta (deletion, cell growth assay) PMID:37787768
- pku80: pku80delta (deletion, cell growth assay) PMID:37787768
- cbp3: cbp3delta (deletion, cell growth assay) PMID:37787768
- ath1: ath1delta (deletion, cell growth assay) PMID:37787768

Phenotype: resistance to ethylenediaminetetraacetic acid
An increased chemical resistance phenotype observed in the vegetative growth phase of the life cycle in which cells grow in the presence of a higher concentration of ethylenediaminetetraacetic acid than normal.
Identifier: FYPO:0009034
Synonyms: resistance to ethylenediaminetetraacetic acid during vegetative growth; resistant to ethylenediaminetetraacetic acid
Parent terms: is a increased resistance to chemical during vegetative growth
